Organism: Mus musculus
Source: Alliance of Genome Resources curated wild-type expression
Aspect: anatomical structure

Genes expressed here (43):
- Adamts10 (ADAM metallopeptidase with thrombospondin type 1 motif 10): (TS28, knock-in reporter) PMID:30201140
- Anxa8 (annexin A8): (TS28, immunohistochemistry) PMID:17082908
- Arhgef25 (Rho guanine nucleotide exchange factor 25): (TS28, immunohistochemistry) PMID:21663592
- Cdc42 (cell division cycle 42): (TS28, immunohistochemistry) PMID:17653061; (TS27, immunohistochemistry) PMID:17653061
- Cdh1 (cadherin 1): (TS28, immunohistochemistry) PMID:27687499
- Cdh2 (cadherin 2): (TS28, immunohistochemistry) PMID:27687499; (TS28, immunohistochemistry) PMID:17064680; 1 more
- Col8a1 (collagen, type VIII, alpha 1): (TS28, immunohistochemistry) PMID:1847345
- Col8a2 (collagen, type VIII, alpha 2): (TS28, immunohistochemistry) PMID:1847345
- Crim1 (cysteine rich transmembrane BMP regulator 1): (TS26, RNA in situ) PMID:10842084
- Dkk1 (dickkopf WNT signaling pathway inhibitor 1): (TS26, RNA in situ) PMID:15053977; (TS27, RNA in situ) PMID:15053977; 1 more
- Dkk2 (dickkopf WNT signaling pathway inhibitor 2): (TS27, RNA in situ) PMID:15053977; (TS26, RNA in situ) PMID:15053977; 1 more
- Dkk3 (dickkopf WNT signaling pathway inhibitor 3): (TS26, RNA in situ) PMID:15053977; (TS28, RNA in situ) PMID:15053977; 1 more
- Gpsm2 (G-protein signalling modulator 2 (AGS3-like, C. elegans)): (TS28, RNA in situ) PMID:19122831; (TS28, immunohistochemistry) PMID:19122831
- Hmgn1 (high mobility group nucleosomal binding domain 1): (TS28, immunohistochemistry) PMID:18502697; (TS27, immunohistochemistry) PMID:18502697
- Hmgn2 (high mobility group nucleosomal binding domain 2): (TS28, immunohistochemistry) PMID:18502697
- Hspg2 (perlecan (heparan sulfate proteoglycan 2)): (TS28, immunohistochemistry) PMID:38246333
- Ift74 (intraflagellar transport 74): (TS28, immunohistochemistry) PMID:21285373
- Ift88 (intraflagellar transport 88): (TS28, immunohistochemistry) PMID:21285373
- Klf6 (Kruppel-like transcription factor 6): (TS26, RNA in situ) PMID:15557439; (TS26, immunohistochemistry) PMID:15557439
- Mir184 (microRNA 184): (TS28, RNA in situ) PMID:22367714
- Myoc (myocilin): (TS28, immunohistochemistry) PMID:14749932
- Naa15 (N(alpha)-acetyltransferase 15, NatA auxiliary subunit): (TS28, immunohistochemistry) PMID:11784073
- Nnat (neuronatin): (TS28, immunohistochemistry) PMID:28038958
- Npnt (nephronectin): (TS26, RNA in situ) PMID:38246333; (TS28, RNA in situ) PMID:38246333; 2 more
- Nrp1 (neuropilin 1): (TS27, immunohistochemistry) PMID:21075075; (TS28, immunohistochemistry) PMID:21075075
- Opa3 (optic atrophy 3): (TS28, immunohistochemistry) PMID:21613372
- Plxna1 (plexin A1): (TS28, immunohistochemistry) PMID:21075075; (TS26, immunohistochemistry) PMID:21075075; 1 more
- Rac1 (Rac family small GTPase 1): (TS27, immunohistochemistry) PMID:17653061
- Rhoa (ras homolog family member A): (TS28, immunohistochemistry) PMID:17653061; (TS27, immunohistochemistry) PMID:17653061
- Rmdn3 (regulator of microtubule dynamics 3): (TS28, immunohistochemistry) PMID:18084773; (TS26, immunohistochemistry) PMID:18084773
- Sema3a (sema domain, immunoglobulin domain (Ig), short basic domain, secreted, (semaphorin) 3A): (TS28, immunohistochemistry) PMID:21075075; (TS27, immunohistochemistry) PMID:21075075
- Slc3a2 (solute carrier family 3 (activators of dibasic and neutral amino acid transport), member 2): (TS28, immunohistochemistry) PMID:31396687
- Sp1 (trans-acting transcription factor 1): (TS28, immunohistochemistry) PMID:16249485; (TS28, RNA in situ) PMID:16249485; 1 more
- Tjp1 (tight junction protein 1): (TS26, immunohistochemistry) PMID:21285373; (TS27, immunohistochemistry) PMID:21285373; 2 more
- Tkt (transketolase): (TS28, RNA in situ) PMID:8969223; (TS27, RNA in situ) PMID:8969223
- Tlr7 (toll-like receptor 7): (TS28, immunohistochemistry) PMID:40521682
- Tubg1 (tubulin, gamma 1): (TS27, immunohistochemistry) PMID:21285373; (TS26, immunohistochemistry) PMID:21285373; 1 more
- Tubg2 (tubulin, gamma 2): (TS28, immunohistochemistry) PMID:21285373; (TS27, immunohistochemistry) PMID:21285373; 1 more
- Wnt5a (WNT family member 5A): (TS27, RNA in situ) PMID:15053977; (TS28, RNA in situ) PMID:15053977
- Wnt5b (WNT family member 5B): (TS27, RNA in situ) PMID:15053977; (TS28, RNA in situ) PMID:15053977
- Wnt7a (WNT family member 7A): (TS27, RNA in situ) PMID:15053977; (TS28, RNA in situ) PMID:15053977
- Wnt8a (WNT family member 8A): (TS28, RNA in situ) PMID:15053977; (TS27, RNA in situ) PMID:15053977
- Wnt8b (WNT family member 8B): (TS27, RNA in situ) PMID:15053977; (TS28, RNA in situ) PMID:15053977

Structure: cornea endothelium
Identifier: EMAPA:35935
Parent terms: part of cornea
